Gene list: GOBP_DORSAL_VENTRAL_NEURAL_TUBE_PATTERNING
Species: Mus musculus
Database: MSigDB 2026.2.Mm, GO biological process
Description: dorsal/ventral neural tube patterning
Exact source: GO:0021904

Members (21):
- Bmp4 (bone morphogenetic protein 4)
- Fkbp8 (FK506 binding protein 8)
- Foxa1 (forkhead box A1)
- Foxa2 (forkhead box A2)
- Gas1 (growth arrest specific 1)
- Gli2 (GLI-Kruppel family member GLI2)
- Gpr161 (G protein-coupled receptor 161)
- Gsc (goosecoid homeobox)
- Kif3a (kinesin family member 3A)
- Mnx1 (motor neuron and pancreas homeobox 1)
- Pax7 (paired box 7)
- Psen1 (presenilin 1)
- Psen2 (presenilin 2)
- Ptch1 (patched 1)
- Rab23 (RAB23, member RAS oncogene family)
- Rnf220 (ring finger protein 220)
- Shh (sonic hedgehog signaling molecule)
- Smo (smoothened, frizzled class receptor)
- Tctn1 (tectonic family member 1)
- Tulp3 (TUB like protein 3)
- Wnt3a (WNT family member 3A)
